GO term: oxidoreductase activity, acting on the CH-OH group of donors, NAD or NADP as acceptor
Species: Canis lupus familiaris
Database: Gene Ontology annotations
Description: Catalysis of an oxidation-reduction (redox) reaction in which a CH-OH group acts as a hydrogen or electron donor and reduces NAD+ or NADP.
Identifier: GO:0016616
Parent terms: is a oxidoreductase activity, acting on CH-OH group of donors
Child terms with annotated genes: acylglycerone-phosphate reductase (NADP+) activity (1); (3S)-3-hydroxyacyl-CoA dehydrogenase (NAD+) activity (5); 3-hydroxybutyrate dehydrogenase activity (2); IMP dehydrogenase activity (2); UDP-glucose 6-dehydrogenase activity (1); 3-oxoacyl-[acyl-carrier-protein] reductase (NADPH) activity (2); glucose-6-phosphate dehydrogenase activity (2); hydroxymethylglutaryl-CoA reductase (NADPH) activity (1); isocitrate dehydrogenase [NAD(P)+] activity (3); malate dehydrogenase (decarboxylating) (NAD+) activity (1); malate dehydrogenase (decarboxylating) (NADP+) activity (3); phosphogluconate dehydrogenase (decarboxylating) activity (1); phosphoglycerate dehydrogenase activity (2); sepiapterin reductase (NADP+) activity (1); 3-hydroxyisobutyrate dehydrogenase activity (2); L-threonine 3-dehydrogenase activity (1); 15-hydroxyprostaglandin dehydrogenase (NAD+) activity (1); 4-oxoproline reductase activity (1); hydroxypyruvate reductase [NAD(P)H] activity (1); alcohol dehydrogenase [NAD(P)+] activity (35); L-malate dehydrogenase (NAD+) activity (6); steroid dehydrogenase activity, acting on the CH-OH group of donors, NAD or NADP as acceptor (20); D-xylulose reductase activity (1); 3-hydroxy-2-methylbutyryl-CoA dehydrogenase activity (1); cholest-5-ene-3-beta,7-alpha-diol 3-beta-dehydrogenase activity (1); prostaglandin F synthase activity (1); 15-hydroxyprostaglandin-D dehydrogenase (NADP+) activity (2); 15-hydroxyprostaglandin dehydrogenase (NADP+) activity (2); 15-hydroxyicosatetraenoate dehydrogenase activity (1); 3-dehydrosphinganine reductase activity (1); allyl-alcohol dehydrogenase activity (2); D-xylose 1-dehydrogenase (NADP+) activity (1); galactose 1-dehydrogenase (NADP+) activity (1); glucose 1-dehydrogenase [NAD(P)+] activity (2); L-glucuronate reductase activity (1); glucuronolactone reductase activity (1); glycerol-3-phosphate dehydrogenase [NAD(P)+] activity (2); L-xylulose reductase (NADPH) activity (2); L-gulonate 3-dehydrogenase activity (1); prostaglandin E2 9-reductase activity (2); ribose 1-dehydrogenase (NADP+) activity (1); 1,5-anhydro-D-fructose reductase activity (1); GDP-L-fucose synthase activity (1); S-(hydroxymethyl)glutathione dehydrogenase [NAD(P)+] activity (5); L-2-hydroxycarboxylate dehydrogenase (NAD+) activity (20); glyoxylate reductase activity (1); (3R)-3-hydroxyacyl-CoA dehydrogenase (NAD+) activity (2); (2R)-2-hydroxyacid dehydrogenase (NAD+) activity (1); very-long-chain 3-oxoacyl-CoA reductase activity (1); cardiolipin dehydrogenase (NAD+) activity (1)
Aspect: molecular function
Evidence codes: IBA biological aspect of ancestor; IEA electronic annotation

Genes annotated directly (3):
- CBR4 (carbonyl reductase 4): enables, IBA; IEA
- DHRS7C (dehydrogenase/reductase 7C): enables, IBA; IEA
- RDH10 (retinol dehydrogenase 10): enables, IBA; IEA

Genes annotated directly: enables, IEA (69):
A0A8I3PQX3, HSD17B10, MDH2, A0A8I3PM89, DHRS1, A0A8I3NLM8, SPR, A0A8I3P7U6, HSD17B8, SDR42E2, LDHB, HADH, DHRS3, A0A8I3PX09, A0A8I3S3J3, UGDH, LDHC, A0A8I3N502, MDH1, A0A8I3NU98, HIBADH, LOC119863976, LOC610164, A0A8I3S5T9, HPGD,
A0A8I3N021, SDR16C5, DHRS11, IDH2, CTBP2, ME1, IDH3G, A0A8I3RTH1, EHHADH, A0A8I3NG07, MDH1B, A0A8I3PHB7, HMGCR, CBR2, IDH1, HSD17B11, ME3, HADHA, GPD1, DHRS7B, CBR3, LOC609911, A0A8I3Q8U0, GRHPR, HSD17B4,
A0A8I3S5A9, IDH3A, A0A8I3S1C9, LOC100684709, LDHAL6B, CRYL1, CTBP1, A0A8I3MR17, A0A8I3NTQ0, IDH3B, LOC119863969, GPD1L, ME2, DHRS2, BDH2, LOC490690, RDH8, UEVLD, SORD

Genes annotated directly: enables, IEA; IBA (4):
HSD3B2 HSD3B7 NSDHL SDR42E1

Further genes annotated to more specific terms (48):
HSD17B7, LOC119874618, A0A8I3RVG4, SRD5A2, HSD11B1, IMPDH1, KDSR, LOC490617, PGD, RDH11, DHRS9, BDH1, LDHD, A0A8I3PX46, HSD11B1L, G6PD, KCNAB3, HSD17B2, HSD17B1, AKR1E2, H6PD, LOC100856515, A0A8I3RZB1, RDH13, IMPDH2,
HSD17B6, AKR7L, A0A8I3PNC6, TDH, AKR1B1, ADH4, RDH12, DHRS4, PRXL2B, MIOX, DCXR, ADHFE1, HSD11B2, SDR9C7, DHDH, FASN, GFUS, RDH5, HSD17B12, LOC100856533, RDH14, ADH5, AKR1C3
